GO term: protein-L-histidine N-tele-methyltransferase activity
Species: Arabidopsis thaliana
Database: Gene Ontology annotations
Description: Catalysis of the reaction: L-histidyl-[protein] + S-adenosyl-L-methionine = N(tele)-methyl-L-histidyl-[protein] + S-adenosyl-L-homocysteine.
Identifier: GO:0018064
Synonyms: peptidyl-histidine N-methyltransferase activity
Parent terms: is a N-methyltransferase activity; is a protein methyltransferase activity; is a S-adenosylmethionine-dependent methyltransferase activity
Aspect: molecular function
Evidence codes: IEA electronic annotation

Genes annotated directly (1):
- AT4G14000 (Putative methyltransferase family protein): enables, IEA
